Set: PMC7015151 F1
Species: Homo sapiens
Database: Enrichr library PFOCR Pathways 2023
Study: PMC7015151
Set type: genes read from a pathway figure of a published paper
Resource: https://pfocr.wikipathways.org/

Genes (26):
BCL11B, ERG, ETS1, GATA3, GFI1, GFI1B, HES1, HHEX, HOXA9, IKZF1, IKZF3, IL7R, KIT, LEF1, LMO2, MEF2C, MEIS1, MYB, MYCN, RAG1, RAG2, RORC, RUNX1, SPI1, TCF12,
TCF7
